# METHIMAZOLE

Organism: Homo sapiens
Source: Probes & Drugs

Targets (11):
- ALDH1A1 (aldehyde dehydrogenase 1 family member A1): biochemical pActivity 4.6
- DBH (dopamine beta-hydroxylase): biochemical pActivity 4.35
- FFP: biochemical pActivity 4.7
- KMT2A (lysine methyltransferase 2A): biochemical pActivity 4.8
- LMNA (lamin A/C): biochemical pActivity 8.7
- LPO (lactoperoxidase): biochemical pActivity 5.61
- MEN1 (menin 1): biochemical pActivity 4.8
- PTGS1 (prostaglandin-endoperoxide synthase 1): biochemical pActivity 6.27
- RORC (RAR related orphan receptor C): biochemical pActivity 4.95
- TAS2R38 (taste 2 receptor member 38): agonist; biochemical pActivity 4.01
- TPO (thyroid peroxidase): substrate, inhibitor; drug target
